Organism: Caenorhabditis elegans
Source: Gene Ontology annotations
Aspect: molecular function
Evidence codes: IEA electronic annotation

Genes annotated directly (1):
- fat-3 (Delta(6)-fatty-acid desaturase fat-3;Fatty acid desaturase domain-containing protein): enables, IEA

GO term: acyl-CoA 6-desaturase activity
Catalysis of the introduction of a cis double bond at carbon 6 of acyl-CoAs, introducing a new double bond between a pre-existing double bond and the carboxyl-end of the fatty acid. Specific reactions include: (9Z,12Z)-octadecadienoyl-CoA + 2 Fe(II)-[cytochrome b5] + 2 H+ + O2 = (6Z,9Z,12Z)-octadecatrienoyl-CoA + 2 Fe(III)-[cytochrome b5] + 2 H2O; and (9Z,12Z,15Z)-octadecatrienoyl-CoA + 2 Fe(II)-[cytochrome b5] + O2 + 2 H+ = (6Z,9Z,12Z,15Z)-octadecatetraenoyl-CoA + 2 Fe(III)-[cytochrome b5] + 2 H2O.
Identifier: GO:0016213
Synonyms: linoleoyl CoA desaturase activity; linoleoyl-CoA desaturase activity; linoleoyl-coenzyme A desaturase activity
Parent terms: is a acyl-CoA desaturase activity
